Bardet-Biedl syndrome 7
Homo sapiens, GenCC gene-disease validity submissions

Identifier: MONDO:0014435

Genes (1):
- BBS7 (Bardet-Biedl syndrome 7): strong (autosomal recessive, Genomics England PanelApp); strong (autosomal recessive, Labcorp Genetics (formerly Invitae)) PMID:250940 PMID:251090; definitive (autosomal recessive, G2P) PMID:12567324; strong (autosomal recessive, PanelApp Australia) PMID:12567324 PMID:19797195; 1 more
